Organism: Homo sapiens
Source: Gene Ontology annotations
Aspect: cellular component
Evidence codes: IDA direct assay; IEA electronic annotation

Genes annotated directly (6):
- GTPBP8 (GTP binding protein 8): located in, IDA PMID:37971521
- MTG2 (mitochondrial ribosome associated GTPase 2): located in, IDA PMID:32652011
- COQ2 (coenzyme Q2, polyprenyltransferase): is active in, IEA
- COQ8A (coenzyme Q8A): is active in, IEA
- COQ6 (coenzyme Q6, monooxygenase): is active in, IEA | located in, IEA
- GTPBP6 (GTP binding protein 6): located in, IDA PMID:33264405

Genes annotated directly: located in, IEA (4):
- COQ4 (coenzyme Q4)
- COQ7 (coenzyme Q7, hydroxylase)
- COQ5 (coenzyme Q5, methyltransferase)
- COQ3 (coenzyme Q3, methyltransferase)

GO term: extrinsic component of mitochondrial inner membrane
The component of mitochondrial inner membrane consisting of gene products and protein complexes that are loosely bound to one of its surfaces, but not integrated into the hydrophobic region.
Identifier: GO:0031314
Parent terms: is a extrinsic component of organelle membrane; part of mitochondrial inner membrane
